GO0050909 sensory perception of taste
Homo sapiens, miEAA, miRWalk GO mature

microRNAs (14):
- hsa-miR-101-3p
- hsa-miR-148b-3p
- hsa-miR-335-5p
- hsa-miR-34a-5p
- hsa-miR-103a-3p
- hsa-miR-98-5p
- hsa-miR-1-3p
- hsa-miR-17-5p
- hsa-miR-106a-5p
- hsa-let-7b-5p
- hsa-miR-589-3p
- hsa-miR-193b-3p
- hsa-miR-16-5p
- hsa-miR-26b-5p
